cerebroside-sulfatase activity
Mus musculus, Gene Ontology annotations

Catalysis of the reaction: a cerebroside 3-sulfate + H2O = a cerebroside + sulfate.

Identifier: GO:0004098
Synonyms: cerebroside-sulphatase activity
Parent terms: is a sulfuric ester hydrolase activity
Aspect: molecular function
Evidence codes: EXP inferred from experiment; IEA electronic annotation; ISO sequence orthology

Genes annotated directly (1):
- Arsa (arylsulfatase A): enables, EXP PMID:24294900; IEA; ISO
